# nephrocyte differentiation (GO:0061319)

Organism: Drosophila melanogaster
Source: FlyEnrichr library GO Biological Process 2018
Set type: genes annotated to a Gene Ontology biological process

Genes (13):
- dpp (decapentaplegic)
- htl (heartless)
- kirre (kin of irre)
- Klf15 (Kruppel-like factor 15)
- kuz (kuzbanian)
- numb (numb)
- pnr (pannier)
- pnt (pointed)
- pyr (pyramus)
- sns (sticks and stones)
- tin (tinman)
- wg (wingless)
- zfh1 (Zn finger homeodomain 1)
